GO term: intracellular monoatomic cation homeostasis
Species: Gallus gallus
Database: Gene Ontology annotations
Description: A homeostatic process involved in the maintenance of a steady state level of monoatomic cations within a cell. Monatomic cations (also called simple cations) are cations consisting of exactly one atom.
Identifier: GO:0030003
Synonyms: cellular monoatomic cation homeostasis
Parent terms: is a intracellular monoatomic ion homeostasis; is a monoatomic cation homeostasis
Child terms with annotated genes: intracellular calcium ion homeostasis (109); intracellular copper ion homeostasis (5); intracellular iron ion homeostasis (41); intracellular zinc ion homeostasis (18); intracellular sodium ion homeostasis (12); intracellular magnesium ion homeostasis (3); intracellular potassium ion homeostasis (10); intracellular manganese ion homeostasis (4); regulation of intracellular pH (60)
Aspect: biological process
Evidence codes: IBA biological aspect of ancestor; IEA electronic annotation; ISS sequence or structural similarity

Genes annotated directly (1):
- MINPP1 (multiple inositol-polyphosphate phosphatase 1): acts upstream of, ISS

Genes annotated directly: involved in, IBA (5):
- SLC39A10 (solute carrier family 39 member 10)
- SLC39A5 (solute carrier family 39 member 5)
- SLC39A6 (solute carrier family 39 member 6)
- SLC39A12 (solute carrier family 39 member 12)
- SLC39A8 (solute carrier family 39 member 8)

Genes annotated directly: involved in, IEA (4):
A0A8V0YWF9, CNNM4, COX11, SLC4A11

Further genes annotated to more specific terms (236):
A0A8V0X7R9, A0A8V0Y3Y6, A0A8V0YBI2, A0A8V0YTP2, A0A8V0ZBY8, A0A8V0ZVA9, ABCB7, ACO1, AFG3L2, ANKRD9, ANXA2, ANXA6, ARF1, ASPH, ATP12A, ATP13A1, ATP13A2, ATP13A4, ATP13A5, ATP1A1, ATP1A2, ATP1A3, ATP1B1, ATP1B3, ATP2A1,
ATP2A2, ATP2A3, ATP2B1, ATP2B2, ATP2B4, ATP2C1, ATP2C2, ATP5B, ATP6AP1, ATP6AP1L, ATP6AP2, ATP6V0A1, ATP6V0A2, ATP6V0A4, ATP6V0D1, ATP6V0D2, ATP6V1A, ATP6V1B2, ATP6V1D, ATP6V1G1, ATP6V1H, ATP7A, ATP7B, B2M, BAK1,
BMP2, BMP6, CA2, CACNA1D, CACNB2, CACNB4, CALB1, CALB2, CALCA, CASQ2, CASR, CAV1, CAV2, CAV3, CBWD1, CCDC47, CD40, CDH23, CDH5, CFTR, CHERP, CHP1, CHRNA7, CISD1, CLCC1,
CLN5, CLN6, COX16, CP, CYB561, CYB561A3, CYBRD1, DHRS7C, DMTN, DRD4, EDN2, EDN3, EGLN1, FBXL5, FRRS1, FTH1, FTL, GCM2, GDF2, GLRX3, GPHRB, HCRTR2, HEPHL1, HERPUD1, HMOX1,
HSP90B1, HVCN1, IREB2, ISCU, ITPR1, KCNH1, KCNJ13, KCNK16, KCNMA1, KCTD17, KCTD7, LAMP1, LAMP2, LETM1, LOC100859230, LOC101748756, LOC422276, MAIP1, MCOLN1, MCU, MCUB, MCUR1, MICU2, MICU3, MT3,
MT4, MYC, NCOA4, NPPC, NPTN, NUBP1, OCA2, OSBPL2, PACS2, PDZD8, PICALM, PKHD1, PLN, PPT1, PTH, RAB20, RAB38, RAB39A, RAB7A, RAP1GDS1, RGN, RMDN3, ROGDI, RYR2, RYR3,
SCARA5, SCNN1A, SCNN1B, SCNN1D, SCNN1G, SELENOK, SLC11A1, SLC11A2, SLC1A1, SLC24A1, SLC24A2, SLC24A3, SLC24A4, SLC24A5, SLC26A3, SLC26A6, SLC30A1, SLC30A10, SLC30A5, SLC30A7, SLC30A8, SLC30A9, SLC35G1, SLC39A13, SLC39A9,
SLC40A1, SLC41A1, SLC45A2, SLC4A1, SLC4A10, SLC4A2, SLC4A3, SLC4A5, SLC4A7, SLC4A8, SLC4A9, SLC7A11, SLC8A2, SLC8B1, SLC9A2, SLC9A3, SLC9A4, SLC9A5, SLC9A6, SLC9A7, SLC9A8, SLC9A9, SMAD5, SMDT1, STC1,
STC2, STIM1, STIM2, STOML2, SV2B, SYNPO, TCIRG1, TF, TFRC, TGM2, THADA, TM9SF4, TMC6, TMCO1, TMEM163, TMEM165, TMEM175, TMEM199, TMEM203, TMEM87B, TMEM9, TMEM94, TPCN2, TRPA1, TRPC3,
TRPC4, TRPC5, TRPC6, TRPC7, TRPV4, UBE3A, VAPB, VMA21, VPS54, WFS1, YWHAE
